microRNA set: ID3
Species: Homo sapiens
Database: miEAA, TransmiR Transcription factors precursor

microRNAs (3):
- hsa-mir-12136
- hsa-mir-33a
- hsa-mir-4485
